# neurofibromatosis-Noonan syndrome

Organism: Rattus norvegicus
Source: Rat Genome Database disease ontology annotations
Evidence codes: ISO sequence orthology

A RASopathy characterized by neurofibromatosis and manifestations of Noonan syndrome including short stature, ptosis, midface hypoplasia, webbed neck, learning disabilities, and muscle weakness that has material basis in heterozygous mutation in NF1 on chromosome 17q11.2.

Genes annotated directly (3):
- Map2k2 (mitogen activated protein kinase kinase 2): ISO from ClinVar PMID:28492532
- Nf1 (neurofibromin 1): ISO from CTD; ISO from OMIM; ISO from ClinVar PMID:10094256
- Ptpn11 (protein tyrosine phosphatase, non-receptor type 11): ISO from ClinVar PMID:22465605

Identifier: DOID:0111683
Synonyms: neurofibromatosis type 1-Noonan syndrome; neurofibromatosis with Noonan phenotype; NFNS
Parent terms: is a autosomal dominant disease; is a RASopathy; is a Noonan syndrome; is a neurofibromatosis
